Organism: Pseudomonas aeruginosa PAO1
Source: iModulonDB, dataset precise411
Method: independent component analysis of an RNA expression compendium
Expression variance explained: 0.44%

Member genes:
- PA0141: hypothetical protein [Function unknown]
- nirN (PA0509): cytochrome C [Energy production and conversion]
- nirM (PA0518): cytochrome C-551 [Energy production and conversion]
- ccoP2 (PA1555): cytochrome C oxidase cbb3-type subunit CcoP [Energy production and conversion]
- ccoQ2 (PA1555.1): cytochrome C oxidase cbb3-type subunit CcoQ [Post-translational modification, protein turnover,and chaperones]
- ccoO2 (PA1556): cbb3-type cytochrome C oxidase subunit II [Energy production and conversion]
- PA1746: hypothetical protein [Function unknown]
- PA3309: hypothetical protein [Signal transduction mechanisms]
- nosL (PA3396): acessory protein NosL [Energy production and conversion]
- katA (PA4236): catalase [Inorganic ion transport and metabolism]
- ccpR (PA4587): cytochrome C551 peroxidase [Energy production and conversion]
- arcA (PA5171): arginine deiminase [Amino acid transport and metabolism]
- arcB (PA5172): ornithine carbamoyltransferase [Amino acid transport and metabolism]
- arcC (PA5173): carbamate kinase [Amino acid transport and metabolism]
- adhA (PA5427): alcohol dehydrogenase [Function unknown]

iModulon: Anr-1 iModulon
Regulator: Anr
Function: Molybdenum cofactor biosynthesis
Category: Metal Homeostasis
Overlap with the known regulon: precision 53%, recall 30%
